RPLP0 (Homo sapiens): relations recorded in MSigDB transcription factor motif sets

RPLP0 has its expression controlled by ATP12A; BACH2; CEBPG; HOXA9; LEF1; MEIS1; POU2F1.